# regulation of cellular localization (GO:0060341)

Organism: Homo sapiens
Source: miEAA, GO Annotations indirect mature

microRNAs (169):
hsa-miR-580-3p, hsa-miR-4253, hsa-miR-4524a-5p, hsa-miR-374a-5p, hsa-miR-4426, hsa-miR-363-3p, hsa-miR-7159-3p, hsa-miR-224-3p, hsa-miR-1295b-3p, hsa-miR-146b-5p, hsa-miR-302f, hsa-miR-569, hsa-miR-4289, hsa-miR-369-3p, hsa-miR-4514, hsa-miR-4742-5p, hsa-miR-4740-3p, hsa-miR-4738-3p, hsa-miR-6860, hsa-miR-18b-5p, hsa-miR-516b-3p, hsa-miR-6758-3p, hsa-miR-5692b, hsa-miR-498-5p, hsa-miR-5189-5p,
hsa-miR-4775, hsa-miR-6814-5p, hsa-miR-6890-3p, hsa-miR-6510-3p, hsa-miR-3157-5p, hsa-miR-6862-5p, hsa-miR-1247-3p, hsa-miR-612, hsa-miR-500a-3p, hsa-miR-146a-5p, hsa-miR-7153-5p, hsa-miR-17-5p, hsa-miR-6721-5p, hsa-miR-516a-3p, hsa-miR-550b-3p, hsa-miR-3945, hsa-miR-219b-3p, hsa-miR-3160-3p, hsa-miR-4300, hsa-miR-6888-3p, hsa-miR-367-3p, hsa-miR-542-3p, hsa-miR-9-3p, hsa-miR-4722-3p, hsa-miR-335-5p,
hsa-miR-5692a, hsa-miR-125a-5p, hsa-miR-4735-5p, hsa-miR-374b-5p, hsa-miR-2053, hsa-miR-6089, hsa-miR-576-5p, hsa-miR-4735-3p, hsa-miR-376b-3p, hsa-miR-200b-3p, hsa-miR-8057, hsa-miR-3187-5p, hsa-miR-616-5p, hsa-miR-3664-5p, hsa-miR-589-5p, hsa-miR-6726-5p, hsa-miR-608, hsa-miR-3120-5p, hsa-miR-181d-5p, hsa-miR-4284, hsa-miR-4698, hsa-miR-6809-5p, hsa-miR-3613-3p, hsa-miR-5571-5p, hsa-miR-4269,
hsa-miR-6747-3p, hsa-miR-4694-3p, hsa-miR-4692, hsa-miR-1285-3p, hsa-miR-5591-5p, hsa-miR-92b-3p, hsa-miR-93-5p, hsa-miR-5093, hsa-miR-1-3p, hsa-miR-6822-3p, hsa-miR-4662b, hsa-miR-32-3p, hsa-miR-185-5p, hsa-miR-20b-5p, hsa-miR-6736-5p, hsa-miR-6741-3p, hsa-miR-4524a-3p, hsa-miR-18a-5p, hsa-miR-32-5p, hsa-miR-6830-5p, hsa-miR-4522, hsa-miR-373-5p, hsa-miR-7162-5p, hsa-miR-5787, hsa-miR-203a-3p,
hsa-miR-6742-3p, hsa-miR-4478, hsa-miR-920, hsa-miR-4446-5p, hsa-miR-1262, hsa-miR-7-5p, hsa-miR-670-3p, hsa-miR-1976, hsa-miR-1304-3p, hsa-miR-1827, hsa-miR-4722-5p, hsa-miR-664b-3p, hsa-miR-25-3p, hsa-miR-6727-3p, hsa-miR-4325, hsa-miR-4304, hsa-miR-3929, hsa-miR-579-3p, hsa-miR-4482-3p, hsa-miR-1307-3p, hsa-miR-8063, hsa-miR-6787-3p, hsa-miR-92a-3p, hsa-miR-4768-3p, hsa-miR-205-5p,
hsa-miR-519d-3p, hsa-miR-4668-5p, hsa-miR-376a-3p, hsa-miR-4279, hsa-miR-484, hsa-miR-4638-5p, hsa-miR-150-5p, hsa-let-7a-5p, hsa-miR-4651, hsa-miR-1298-5p, hsa-miR-371b-5p, hsa-miR-4505, hsa-miR-500a-5p, hsa-miR-6719-3p, hsa-miR-5186, hsa-miR-3163, hsa-miR-875-3p, hsa-miR-4701-3p, hsa-miR-1199-3p, hsa-miR-5692c, hsa-miR-6776-5p, hsa-miR-30c-5p, hsa-miR-200c-3p, hsa-miR-223-5p, hsa-miR-374b-3p,
hsa-miR-888-3p, hsa-miR-595, hsa-miR-2467-3p, hsa-miR-1179, hsa-miR-4772-3p, hsa-miR-4647, hsa-miR-599, hsa-miR-661, hsa-miR-522-3p, hsa-miR-106b-5p, hsa-miR-5003-3p, hsa-miR-429, hsa-miR-4282, hsa-miR-4524b-5p, hsa-miR-590-3p, hsa-miR-20a-5p, hsa-miR-6715b-5p, hsa-miR-760, hsa-miR-4787-3p
